Organism: Homo sapiens
Source: ChEA3 tissue library, urinary
Content: genes co-expressed with the factor in samples of this tissue

Co-expressed genes (300):
NUGGC, DACT3, NMNAT1, NOX5, CTD-2369P2.10, FBXO9, ICA1L, ZMAT5, PRMT7, GPR137C, NDRG3, EFCAB12, AC005086.3, CTB-159G17.4, AP3B2, DNM1P47, RAB37, ODAD1, HSPB9, MCF2L2, E2F3P2, PHLDB3, RGS9, H4C16, RP11-347C12.3,
SLC38A9, EIF1AD, ABCD1P2, SLC1A6, SAMD13, REXO1L2P, ZSWIM1, EML2, TFAP4, ZNF485, CRPPA, INMT, SPATA31E3P, SLC30A4, ATP7B, APBA3, FEM1A, RP11-1021N1.1, ATP5PD, MRPL42, PLA2G10, KIAA0586, KIF6, NOBOX, SLC28A2,
DUX4L26, HS3ST2, DUX4L25, AARD, RARRES2P10, ADAMTS17, TMEM120B, MRPL20, ZNF774, CD6, C16orf54, H4C5, DUX4L19, ZNF85, FBXO46, LYRM7, RP11-498M14.2, BMP8B, RILPL2, HINFP, RP11-321E2.2, CATSPER2, H4C2, EHMT1, CBFA2T2,
ASAH2B, COL20A1, CSTPP1, CCDC40, CT476828.20, UAP1L1, SANBR, ELMOD3, DUX4L18, DISP2, C12orf60, DDX19A, TARS2P1, H4C3, GOLGA2P9, KRTAP10-7, RP11-432M8.5, CDC27P1, MZB1, H4C11, DUX4L16, ZNF624, AC079355.1, CT476828.21, CT476828.5,
SCLT1, AKT2, OSBPL10, ARGFXP1, KLF18, FAM227A, SLC17A7, RP11-177B4.1, H2AC21, METTL21A, CEP89, BANP, DNAH2, SH3GL1P1, ATAD3B, CCER1, H4C8, NRSN1, MICA, FAM166AP6, DUX4L33, RILPL1, GTF2IP7, MICOS10-NBL1, TAF8,
CNN2P7, UBXN7, SLC4A5, HNRNPA1P54, WTIP, GALK2, HSD17B1, LGR6, AC104057.1, MYLK3, ZAN, C20orf144, RP11-241F15.5, RNFT2, RP11-147B8.4, C19orf25, SERAC1, ROCK1P1, OR4M1, GAD2, PIWIL3, RP5-1121H13.1, CCZ1B, SFXN5, ZNF483,
WDR31, UIMC1, RBFOX3, MARCKSL1P2, ANKS3, SFMBT2, PPP5D1P, CLUHP8, H2BC4, SPCS1, C1orf167, CYB5R5, LRCH3, CTB-50L17.14, LRRN4CL, TBC1D12, CLN3, COX5BP8, CTC-360J11.7, HEMK1, CPT1C, ST8SIA1, OPRD1, STK3, CHEK2P2,
RP11-161P17.2, ZNF429, CACNA1G, RP11-419L9.1, NEFHP1, ADGRD2, PLEKHJ1, ZNF430, RP11-551L14.4, C5AR2, DRC8, PLEKHM1P1, ANKS1B, CTCFL, YY1AP1, AC105342.1, DUX4L34, TCEANC, GOLGA6L22, KATNIP, KRTAP21-4P, RP11-10O17.1, SLC22A25, TADA2A, ANKRD30B,
ARGFX, SLC12A9, SLC27A5, SLC29A4P2, KCNA7, CIAO3, AP4S1, ZNF623, DMBT1L1, PAAF1, ZNF200, RP11-285M22.2, MED15P7, RP11-216M21.1, OR6N1, MTRFR, SLC25A45, CLCN3P1, ZFPM2, PLPP2, CCDC24, MYH7B, GTF2IRD2, EXOSC1, ZNF70,
ARHGAP10, PINLYP, IRX1P1, CCDC60, ABCB9, SLC24A4, TSLIG3C, RP11-192H23.4, RP11-308D16.2, PXMP4, AACS, VENTX, DNAH3, CLXN, RPS6KA5, H4C4, RP11-368M16.10, MSANTD1, CCDC125, CEP43, GRIN2C, VTI1A, RDH13, ZBTB8B, NPHP1,
KIR3DX1, RASEF, SEC22A, AKIP1, ACSF3, DRD5P2, RP11-169L17.3, GOSR1, MAPKAPK5, AKR1E2, SH2D3A, MS4A4E, C2orf81, IRGQ, BCAS4, OR8J1, PRAM1, KCTD19, PHLPP1, ZNF382, GGA1, ORAI2, CLK3, DUX4L17, WDR97,
RP11-460E7.8, RBM23, RP11-22N12.2, FUT2, VN1R33P, ZNF835, KIAA2012, USP29, H4C1, SCART1, REX1BD, PPP1R26P5, STMP1, PTGIR, CCDC134, ZNF527, FBXW7, PRR20A, PRR20B, PRR20D, PRR20E, SPATA31C1, POU3F2, RP11-1166P10.6, MTO1

Transcription factor: ZNF500 (zinc finger protein 500)
